GO term: negative regulation of insulin secretion
Species: Xenopus laevis
Database: Gene Ontology annotations
Description: Any process that stops, prevents, or reduces the frequency, rate or extent of the regulated release of insulin.
Identifier: GO:0046676
Synonyms: down regulation of insulin secretion; down-regulation of insulin secretion; downregulation of insulin secretion
Parent terms: is a negative regulation of protein secretion; is a regulation of insulin secretion; is a negative regulation of peptide hormone secretion
Regulates: negatively regulates insulin secretion
Aspect: biological process
Evidence codes: ISS sequence or structural similarity

Genes annotated directly (1):
- foxo1.L (forkhead box O1 L homeolog): acts upstream of or within, ISS
